Organism: Mus musculus
Source: MSigDB 2026.2.Mm, Mammalian Phenotype Ontology

Members (5):
Fstl1 Lmx1b Pcsk5 Pitx1 Zbtb16

Gene set: MP_ABSENT_PATELLA
absence of the large sesamoid bone that covers the anterior surface of the knee
Exact source: MP:0004694
